Organism: Xenopus tropicalis
Source: Alliance of Genome Resources disease annotations
Evidence codes: IEA electronic annotation

Associated genes (1):
- sos2 (SOS Ras/Rho guanine nucleotide exchange factor 2): implicated via orthology, IEA based on SOS2 (Hsa)

Disease: Noonan syndrome 9
A Noonan syndrome that has material basis in heterozygous mutation in the SOS2 gene on chromosome 14q21.
Identifier: DOID:0060587
Synonyms: NS9; SOS2-RELATED CONDITION
Parent terms: is a autosomal dominant disease; is a Noonan syndrome
